Organism: Mus musculus
Source: Enrichr library MGI Mammalian Phenotype 2017
Set type: genes associated with a phenotype

Genes (85):
Abcd2, Ap3m2, Asic2, Asic3, Atp1a2, Bdnf, Cacna1a, Cacna1b, Cacna2d2, Calb1, Calb2, Cdkl5, Chn1, Chrm1, Chrnb2, Clock, Epb41l3, Fgd4, Fgf14, Fzd2, Gabbr1, Gabbr2, Gabrd, Gabrr1, Gad1,
Gclm, Gjd2, Glra1, Gnaq, Gphn, Gria2, Gria4, Grik1, Grin1, Grm1, Gsn, Hcn1, Hcn2, Hcn4, Hcrt, Il1r1, Jakmip1, Kcna1, Kcna2, Kcna5, Kcnab1, Kcnab2, Kcnc2, Kcnj10, Kcnq2,
Kctd12, Maoa, Mchr1, Mecp2, Nalcn, Ndn, Arc, Pacsin1, Pink1, Plcl1, Prkn, Prx, Rgs2, Runx3, S1pr2, Scn10a, Scn11a, Scn1a, Scn1b, Scn2b, Scn8a, Senp2, Shank3, Slc12a5, Slc32a1,
Slc5a3, Slc6a9, Sptbn2, Sst, Tacr1, Tph2, Trpc2, Trpc3, Trpv1, Ube3a

Set: MP:0002272 abnormal nervous system electrophysiology
